regulation of inner ear auditory receptor cell differentiation
Rattus norvegicus, Gene Ontology annotations

Any process that modulates the frequency, rate or extent of auditory hair cell differentiation.

Identifier: GO:0045607
Synonyms: regulation of auditory hair cell differentiation
Parent terms: is a regulation of epidermal cell differentiation; is a regulation of inner ear receptor cell differentiation
Regulates: regulates inner ear auditory receptor cell differentiation
Child terms with annotated genes: regulation of inner ear auditory receptor cell fate specification (1); negative regulation of inner ear auditory receptor cell differentiation (4); positive regulation of inner ear auditory receptor cell differentiation (1)
Aspect: biological process
Evidence codes: ISO sequence orthology

Genes annotated directly: acts upstream of or within, ISO (5):
Hey1, Hey2, Mycl, Mycn, Notch1

Further genes annotated to more specific terms (5):
- Atoh1 (atonal bHLH transcription factor 1)
- Dll1 (delta like canonical Notch ligand 1)
- Esrp1 (epithelial splicing regulatory protein 1)
- Hes1 (hes family bHLH transcription factor 1)
- Hes5 (hes family bHLH transcription factor 5)
